Riddle syndrome
Mus musculus, Rat Genome Database disease ontology annotations

A syndrome that is characterized by increased radiosensitivity, immunodeficiency, mild motor control and learning difficulties, facial dysmorphism, and short stature, and that has material basis in homozygous or compound heterozygous mutation in the ring finger protein 168 (RNF168) gene on chromosome 3q29.

Identifier: DOID:0090113
Synonyms: radiosensitivity-immunodeficiency-dysmorphic features-learning difficulties syndrome; RIDL; RNF168 deficiency; RNF168-related condition
Parent terms: is a autosomal recessive disease; is a syndrome; is a primary immunodeficiency disease; is a learning disability; is a Craniofacial Abnormalities
Evidence codes: IAGP association of genotype and phenotype; ISO sequence orthology

Genes annotated directly (1):
- Rnf168 (ring finger protein 168): IAGP from MouseDO; ISO from CTD; ISO from OMIM; 1 more
